hereditary hemochromatosis
Homo sapiens, GenCC gene-disease validity submissions

Identifier: MONDO:0006507

Genes (2):
- CYBRD1 (cytochrome b reductase 1): strong (autosomal recessive, Genomics England PanelApp)
- HEPH (hephaestin): moderate (x-linked, Genomics England PanelApp)
